# senile cataract

Organism: Homo sapiens
Source: Alliance of Genome Resources disease annotations
Evidence codes: IAGP association of genotype and phenotype; IEP expression pattern; IMP mutant phenotype

A cataract that is characterized by thickening and loss of transparency of the lens with age progression, caused by a multifactorial etiology related to aging.

Associated genes (15):
- ATM (ATM serine/threonine kinase): implicated, IAGP PMID:29156695
- CAT (catalase): marker, IEP PMID:23781296 | implicated, IMP PMID:16129095
- CDKN1B (cyclin dependent kinase inhibitor 1B): marker, IEP PMID:21501079
- ERCC2 (ERCC excision repair 2, TFIIH core complex helicase subunit): implicated, IAGP PMID:24868140
- GSR (glutathione-disulfide reductase): marker, IEP PMID:12518238
- GSTM1 (glutathione S-transferase mu 1): implicated, IAGP PMID:22446016
- GSTP1 (glutathione S-transferase pi 1): implicated, IAGP PMID:10892871
- GSTT1 (glutathione S-transferase theta 1): implicated, IAGP PMID:22446016
- HSPA1B (heat shock protein family A (Hsp70) member 1B): implicated, IAGP PMID:23666708
- MT2A (metallothionein 2A): marker, IEP PMID:9804143
- NAT2 (N-acetyltransferase 2): implicated, IAGP PMID:16251120
- OGG1 (8-oxoguanine DNA glycosylase): implicated, IAGP PMID:24868140
- SIRT1 (sirtuin 1): marker, IEP PMID:21501079
- WRN (WRN RecQ like helicase): implicated, IAGP PMID:23334603
- XRCC1 (X-ray repair cross complementing 1): implicated, IAGP PMID:21599457

Shown not to apply (2):
- ERCC2 : not implicated, IAGP PMID:21599457
- WRN : not implicated, IAGP PMID:20808731

Further genes annotated to more specific terms (1):
- FTO (FTO alpha-ketoglutarate dependent dioxygenase)

Identifier: DOID:9669
Synonyms: age-related cataract
Parent terms: is a cataract; is a Diseases of the Aged
Child terms with annotated genes: nuclear senile cataract (1)
